# Potassium Cycling in the Inner Ear (Age-Related)

Organism: Homo sapiens
Source: Enrichr library Elsevier Pathway Collection
Set type: genes taking part in a curated pathway
Resource: http://www.transgene.ru/disease-pathways/

Genes (22):
- ATP1A1 (ATPase Na+/K+ transporting subunit alpha 1)
- ATP1A2 (ATPase Na+/K+ transporting subunit alpha 2)
- ATP2B1 (ATPase plasma membrane Ca2+ transporting 1)
- ATP2B2 (ATPase plasma membrane Ca2+ transporting 2)
- BSND (barttin CLCNK type accessory subunit beta)
- CLCNKA (chloride voltage-gated channel Ka)
- CLCNKB (chloride voltage-gated channel Kb)
- GJB2 (gap junction protein beta 2)
- GJB6 (gap junction protein beta 6)
- KCNE1 (potassium voltage-gated channel subfamily E regulatory subunit 1)
- KCNJ10 (potassium inwardly rectifying channel subfamily J member 10)
- KCNMA1 (potassium calcium-activated channel subfamily M alpha 1)
- KCNQ1 (potassium voltage-gated channel subfamily Q member 1)
- KCNQ4 (potassium voltage-gated channel subfamily Q member 4)
- LHFPL5 (LHFPL tetraspan subfamily member 5)
- PCDH15 (protocadherin related 15)
- SLC12A2 (solute carrier family 12 member 2)
- SLC12A6 (solute carrier family 12 member 6)
- SLC12A7 (solute carrier family 12 member 7)
- TMC1 (transmembrane channel like 1)
- TMC2 (transmembrane channel like 2)
- TMIE (transmembrane inner ear)
